cellular response to mechanical stimulus
Homo sapiens, Harmonizome dataset GO Biological Process Annotations 2015

Any process that results in a change in state or activity of a cell (in terms of movement, secretion, enzyme production, gene expression, etc.) as a result of a mechanical stimulus. (Gene Ontology, GO_0071260)

Link: http://amigo.geneontology.org/amigo/term/GO:0071260
Set type: biological process

Genes (69):
CASP2, AKT1, CASP8AP2, MAP2K4, LTBR, MAPK3, CNN2, SFTPC, MAP3K14, TNFRSF10A, MAPK8, GADD45A, ANKRD1, CD40, TLR3, SLC9A1, BCL10, ATP1A2, EGFR, CYBA, TNFSF14, MAP3K1, HABP4, TNFRSF8, MAP3K2,
PTGS2, GSK3B, TNFRSF1A, ATP1A1, CRADD, AQP1, TLR4, CASP8, NFKB1, MYD88, BAG3, TNFRSF10B, COL1A1, AGT, IL13, FADD, BAD, PDE2A, KCNK4, SOX9, SCX, EDNRA, GJA1, EGR1, CTNNB1,
BMP6, FAS, IGF2, BAK1, BNIP3, ITGB1, CHEK1, TLR8, TLR5, IL1B, CASP5, NPPA, KCNJ2, TLR7, PAX2, CASP1, PTGER4, ENG, IRF1
